Tongue thrusting
Homo sapiens, Human Phenotype Ontology gene annotations

Pressing forward of the tongue in the mouth, a retained motoric habit from infantile swallowing patterns

Identifier: HP:0100703
Parent terms: is a Stereotypic movements of face and head

Genes with this phenotype in their diseases (20):
- NTNG1 (netrin G1): Atypical Rett syndrome (ORPHA:3095, frequent)
- DDC (dopa decarboxylase): aromatic L-amino acid decarboxylase deficiency (OMIM:608643, 9/11)
- ZSWIM6 (zinc finger SWIM-type containing 6): neurodevelopmental disorder with movement abnormalities, abnormal gait, and autistic features (OMIM:617865, 1/7)
- TPR (translocated promoter region, nuclear basket protein): intellectual developmental disorder, autosomal recessive 79 (OMIM:620393, 1/2)
- GLYCTK (glycerate kinase): D-glyceric aciduria (OMIM:220120, 1/3)
- KIF15 (kinesin family member 15): 21q22.11q22.12 microdeletion syndrome (ORPHA:261323, occasional)
- FOXG1 (forkhead box G1): FOXG1 disorder (OMIM:613454)
- GRIK2 (glutamate ionotropic receptor kainate type subunit 2): neurodevelopmental disorder with impaired language and ataxia and with or without seizures (OMIM:619580, 1/11)
- UBE3A (ubiquitin protein ligase E3A): Angelman syndrome due to maternal 15q11q13 deletion (ORPHA:98794, frequent); Angelman syndrome due to paternal uniparental disomy of chromosome 15 (ORPHA:98795, frequent); Angelman syndrome due to a point mutation (ORPHA:411511, occasional)
- OCA2 (OCA2 melanosomal transmembrane protein): Angelman syndrome due to maternal 15q11q13 deletion (ORPHA:98794, frequent)
- GABBR2 (gamma-aminobutyric acid type B receptor subunit 2): Atypical Rett syndrome (ORPHA:3095, frequent)
- BRAF (B-Raf proto-oncogene, serine/threonine kinase): cardiofaciocutaneous syndrome 1 (OMIM:115150)
- MAP2K2 (mitogen-activated protein kinase kinase 2): cardiofaciocutaneous syndrome 1 (OMIM:115150)
- MECP2 (methyl-CpG binding protein 2): Atypical Rett syndrome (ORPHA:3095, frequent)
- CDKL5 (cyclin dependent kinase like 5): Atypical Rett syndrome (ORPHA:3095, frequent)
- KRAS (KRas proto-oncogene, GTPase): cardiofaciocutaneous syndrome 1 (OMIM:115150)
- MAP2K1 (mitogen-activated protein kinase kinase 1): cardiofaciocutaneous syndrome 1 (OMIM:115150)
- DYRK1A (dual specificity tyrosine phosphorylation regulated kinase 1A): DYRK1A-related intellectual disability syndrome (OMIM:614104, 1/2)
- SHANK3 (SH3 and multiple ankyrin repeat domains 3): Phelan-McDermid syndrome (OMIM:606232, 15%)
- SMC1A (structural maintenance of chromosomes 1A): Atypical Rett syndrome (ORPHA:3095, frequent)
